# ZBED2 (zinc finger BED-type containing 2)

Organism: Homo sapiens
Source: ChEA3 tissue library, muscle
Content: genes co-expressed with the factor in samples of this tissue

Co-expressed genes (300):
ODAPH, KRT6A, GPR87, KRT16, SH2D2A, SPINK6, KRT17, KRT14, SFN, PKP3, KRT6C, KRT16P6, PROK1, KRT6B, EGR2, KRT84, IGFL2, KANK4, KRT16P5, CLDN4, RP4-668E10.3, SERPINB5, KRT16P4, COL17A1, KRT16P2,
DKK2, GJB3, SLITRK6, PTHLH, KRT16P3, AQP1, GJB2, TMPRSS11E, TMEM215, CCDC184, LGALS9C, SERPINB13, NECTIN4, CCNL1, FCGR2A, F3, OR7E91P, MIA-RAB4B, LAMP5, SPATA31F1, HNRNPA1P12, GJB6, RP11-727F15.14, DSC1, RP11-339F13.2,
KRT17P1, RP11-638L3.4, TRBV30, TMC5, HNRNPA1P15, MANSC4, GJB5, RP11-400G3.5, AC015922.5, GSTA7P, YPEL5P3, XXBAC-B33L19.15, SETP7, KRT28, RP11-435I10.5, SLC2A7, KRT16P1, SDR42E2, RBM43P1, TM4SF4, ABHD17AP4, UGT1A9, PITX1, IFITM5, CTRB2,
SCAND3, HBZP1, CH17-39B16.2, RP11-644F5.15, CMKLR1, PKD2L1, HNRNPCL4, CHCHD3P3, RP11-613M5.1, NPW, HMGB3P2, CTD-2006C1.10, ALDOB, AC092066.6, RP11-795H16.2, RPL7P46, CSKMT, CGA, RNF126P1, CTD-2561J22.3, CALR3, SERPINB3, RP11-382N13.3, KRT19P2, CXCL17,
CRYBG2, RP11-540D14.8, RPS3AP33, SUMO1P4, DSG3, TMEM107, GALNT3, WNT7A, RBBP8NL, IER2, UGT1A10, Z84721.4, AP001258.5, SOX15, TDO2, DDX11L16, SOX1, HSP90AA4P, RP11-290H9.2, ZGPAT, MEP1B, CREB3L3, CILP2, WDR38, LIN37,
MAGED4, HNRNPA3P11, SLFN14, U91328.2, NOP56, RFPL4AP6, GRK1, AC255093.1, POU2F3, CFAP210, RPL21, FKBP6, RP11-108O10.8, RCVRN, KRTAP10-1, C7orf33, EIF4A2, RP11-564P9.1, ANKRD66, GNL3, EEF1E1-BLOC1S5, TULP1, SOWAHB, CSH1, PGC,
ARHGEF19, IRF6, TAF1D, ZNF75A, S100P, SNHG32, HAUS6P3, CTC1, NKD2, RP11-342M1.6, RP11-305B6.1, GBP1P1, RP11-453E17.4, ANO1, RARB, RABGGTB, SETP5, SPINT1, MRPL37P1, MS4A5, RP11-54F2.1, GADD45B, PDPN, RP11-3L10.2, CT55,
TRAT1, ZNF324B, ANXA8, GBA3, FASLG, ENPP7, ST8SIA4, DUOXA1, KLLN, CCAR1, HES7, STRA6, MMP13, TOP3BP1, RP11-701H24.9, AC004386.4, CTD-2207L17.1, FAHD2P1, RP5-994D16.12, RBMX, AGPAT4, SPAG6, CTD-2158P22.1, RP11-578F21.2, WNT10A,
RGS1, CH17-270A2.2, PRLR, CTHRC1, AC091492.2, AC068135.1, ASPDH, C19orf48P, STXBP6, ELL2P1, AC092013.1, BICDL2, ATP6V1C2, FSCN1P1, KDF1, TRIM29, CALY, RLN2, KCTD10P1, CTD-2006C1.13, ING1, TYMP, HMGN1P17, RP11-468E2.6, DLK1,
DMP1, PRG2, NOP58, CRH, CPA5, RP11-446E24.4, RP11-54D18.2, APOF, LINGO2, FCN2, DUSP2, DLX6, KCNA6, HMGB3P22, PCNX2, GPR21, BTNL3, PSG3, BAIAP2L1, MINAR1, GNG3, PTPRR, CLDND2, PTK7, SMYD3,
CHRDL2, GARIN5B, LYPD3, LAMB3, NAPSA, SPINK5, EMX2, NOS2P1, CDKL1, GNAI1, RP11-167N4.4, RP11-434D2.9, PRKCG, LGALS9B, RANBP1, TENM3, SLC6A19, KLK12, MICAL2, RPS2P45, EPS8L1, HINT3, TTC21A, SLC17A9, DKC1,
PDE6G, AC004980.7, YWHAEP3, RPL23A, LRRC32, CTSE, RP11-91J3.1, RP11-96C23.12, BLTP3A, DSG1, UBAP2, WNT6, C10orf62, REM2, QRSL1P1, WFDC1, VSIG8, CDC5L, FAM221B, PROCA1, SLC39A4, ENPP1, ARHGEF3, RP11-546B8.6, PABPC4L
